MRPL50
Homo sapiens, miEAA, miRTarBase mature

microRNAs (13):
hsa-miR-215-5p hsa-miR-607 hsa-miR-590-3p hsa-miR-1305 hsa-miR-4775 hsa-miR-576-5p hsa-miR-125a-5p hsa-miR-192-5p hsa-miR-4698 hsa-miR-6074 hsa-miR-4735-5p hsa-miR-8063 hsa-miR-335-3p
